Organism: Candida parapsilosis CDC317
Source: Gene Ontology annotations
Aspect: molecular function
Evidence codes: IEA electronic annotation

Genes annotated directly (2):
- ERG20: contributes to, IEA
- ERG9 (bifunctional farnesyl-diphosphate farnesyltransferase/squalene synthase): enables, IEA

GO term: geranylgeranyl diphosphate synthase activity
Catalysis of the reaction: (2E,6E)-farnesyl diphosphate + isopentenyl diphosphate = (2E,6E,10E)-geranylgeranyl diphosphate + diphosphate.
Identifier: GO:0004311
Synonyms: farnesyltranstransferase activity; geranylgeranyl pyrophosphate synthase activity; geranylgeranyl pyrophosphate synthetase activity; geranylgeranyl-diphosphate synthase activity; geranylgeranyl-PP synthetase activity
Parent terms: is a prenyl diphosphate synthase activity
